Organism: Homo sapiens
Source: Alliance of Genome Resources disease annotations
Evidence codes: IEA electronic annotation

Associated genes (1):
- PDGFRB (platelet derived growth factor receptor beta): implicated via orthology, IEA based on Pdgfrb (Mmu)

Disease: severe nonproliferative diabetic retinopathy
Identifier: DOID:8946
Synonyms: high risk non proliferative diabetic retinopathy; severe NPDR
Parent terms: is a background diabetic retinopathy
